mosaicism
Homo sapiens, Harmonizome dataset GeneRIF Biological Term Annotations

Set type: biological term
Association: gene-biological term associations from literature-supported statements describing functions of genes
Measurement: association by literature curation

Genes (65):
ACTN4, AKT1, ANKH, APC, COL1A1, COL2A1, COL4A5, CREBBP, DMD, DMPK, EBP, EFNB1, EHMT1, ELANE, FGD1, FGFR1, FGFR2, FGFR3, FLNA, FMR1, GH1, GJA1, GJB1, GJB2, GNAS,
H19, HRAS, IGF2, IKBKG, IL2RG, INS, KIF21A, KRAS, KRT10, LAMB3, LMNA, MECP2, MYH8, NF1, NIPBL, NLRP3, NRAS, PCDH19, PEX12, PHOX2B, PORCN, PTPN11, RB1, RET, RYR1,
SCN1A, SLC35A2, SMARCB1, SPAST, SRY, SUZ12, TGFBR2, TNNI2, TP63, TRPS1, TSC1, TSC2, TUBA1A, TWIST1, WAS
